Organism: Homo sapiens
Source: Enrichr library Rummagene signatures
Set type: gene sets mined from supplementary tables of open-access papers
Resource: https://rummagene.com/

Labelled down (14):
ENAM, PHEX, BCO1, INSM1, HEPACAM2, DLL3, INHBE, GPNMB, ACSL5, COL17A1, ST18, ADGRG5, GPX2, ENPP3

Gene list: PMC5523063-oncsis201730x1.docx-2-Down-regulated 1
Study: PMC5523063
